# abnormal thymus involution

Organism: Mus musculus
Source: Mouse Genome Informatics, Mammalian Phenotype annotations of single-gene genotypes

premature or late decline in thymic function normally associated with advancing age

Genes whose perturbation gives this phenotype (15):
- Bcl2 (B cell leukemia/lymphoma 2): Bcl2<tm1Sjk>/Bcl2<tm1Sjk> PMID:8402909
- Bmi1 (Bmi1 proto-oncogene, polycomb ring finger): Bmi1<tm1Brn>/Bmi1<tm1Brn> PMID:7926765
- Cacna2d2 (calcium channel, voltage-dependent, alpha 2/delta subunit 2): Cacna2d2<du-td>/Cacna2d2<du-td>
- Cacnb4 (calcium channel, voltage-dependent, beta 4 subunit): Cacnb4<lh>/Cacnb4<lh> PMID:5037658; Cacnb4<lh>/Cacnb4<lh>
- Cftr (CF transmembrane conductance regulator): Cftr<tm1Unc>/Cftr<tm1Unc> PMID:1380723
- Fas (Fas cell surface death receptor): Fas<tm1Dlo>/Fas<tm1Dlo> PMID:15192051
- Hr (Hr, lysine demethylase and nuclear receptor corepressor): Hr<USP>/Hr<USP> PMID:7640630
- Itpkb (inositol 1,4,5-trisphosphate 3-kinase B): Itpkb<tm1Ssch>/Itpkb<tm1Ssch> PMID:14517551
- Mirc33: Mirc33<tm1Bdes>/Mirc33<tm1Bdes> PMID:22179202
- Nfatc2 (nuclear factor of activated T cells, cytoplasmic, calcineurin dependent 2): Nfatc2<tm1Srf>/Nfatc2<tm1Srf> PMID:9710223
- Polg (polymerase (DNA directed), gamma): Polg<tm1Prol>/Polg<tm1Prol> PMID:16020738
- Ptpn2 (protein tyrosine phosphatase, non-receptor type 2): Ptpn2<tm1Mtr>/Ptpn2<tm1Mtr> PMID:9271584
- Smad3 (SMAD family member 3): Smad3<tm1Cxd>/Smad3<tm1Cxd> PMID:10064594
- tb (tumbler): tb/tb
- Tiparp (TCDD-inducible poly(ADP-ribose) polymerase): Tiparp<Gt(ROSA)79Sor>/Tiparp<Gt(ROSA)79Sor> PMID:25975270

Identifier: MP:0001824
Synonyms: abnormal thymic involution; involuted thymus
Parent terms: is a abnormal thymus physiology
